# MG-63

Organism: Homo sapiens
Source: Harmonizome dataset COSMIC Cell Line Gene Mutation Profiles
Set type: cell line
Association: gene-cell line associations by mutation of gene in cell line
Measurement: gene mutation by data aggregation

Genes (363):
ABI3BP, ACACB, ACOT12, ACOT6, ACSM3, ACSS1, ADAM20, ADAM21, ADAM29, ADAM32, ADAMTS3, ADAT1, ADIG, AGAP2, AGXT2, AHNAK2, AK7, AKNAD1, ALK, ANK3, ANKIB1, ANKRD30A, AOAH, AOC3, APOA5,
AQP6, ARFGAP2, ARHGAP33, ARHGAP8, ARHGEF17, ARK2C, ARNT2, ATAD3C, ATP2C2, ATRX, BHMT2, BIRC6, BLTP1, BTAF1, C7, CACNA1B, CACNA1F, CACNA1G, CALHM5, CAPS2, CARD8, CAVIN2, CBLIF, CC2D1B, CCDC9,
CCL4L1, CCNJ, CCZ1, CD300LG, CDC26, CDH5, CDHR1, CDK18, CDK3, CEP120, CEP126, CEP68, CHCHD2, CHD2, CHIT1, CIDEB, CITED4, CLCN7, CLCNKA, CLSTN2, COL14A1, COL15A1, COL24A1, COL27A1, COL2A1,
COL6A6, COL8A2, CPAMD8, CRACD, CRACR2A, CRB1, CSMD3, CSPP1, CTSK, CWC22, CYLC2, CYP20A1, CYP4X1, DEAF1, DENND4A, DHX32, DNAJC21, DUSP6, DYNC2H1, EFCAB5, EIF3L, EMILIN3, ENTR1, ETV1, EXTL3,
FAHD2A, FAHD2B, FAM181A, FAP, FAT3, FBXO30, FGD5, FIBIN, FLG2, FNDC8, FOLH1B, FOXI2, FRAS1, FRG1BP, FST, GBA1, GCOM1, GGT5, GLI3, GLRB, GNPDA1, GPR152, GRK2, GUK1, HACD4,
HDAC1, HELZ2, HERC2, HIF1AN, HIPK2, HIRA, HLA-C, HMGB4, HNRNPH1, HNRNPH3, HSH2D, HSPG2, ICAM1, ICAM4, IFNL3, IFT25, IL13RA2, IL17RA, INSRR, INTS10, IQCB1, IRF2BPL, KCNA5, KDM2A, KDM5B,
KIF14, KIF19, KIF20B, KIF4B, KIR3DL2, KLHDC8A, KLK8, KLRG2, KMT2C, KRT5, KRTAP5-2, L3MBTL1, LAMB3, LARP6, LCN2, LIPH, LMO7, LRFN2, LRPPRC, LRRC27, LRRK1, LY6D, MACF1, MAEA, MAP10,
MAP2K7, MAPK8IP3, MARK3, MAST3, MEGF10, MORC2, MTHFD1, MUC16, MUC17, MUC4, MUC6, MYBL1, MYH11, MYH3, MYO5C, NAA35, NCOA6, NDUFAB1, NEBL, NEXMIF, NGDN, NLGN4X, NLRP12, NOC2L, NOTCH2NLA,
NPHP3, NUBP2, NUP188, NWD1, NXN, OBSCN, OR1B1, OR1L1, OR4A5, OR51B5, OR51D1, OR52B6, OR52I2, OR8A1, OR8J1, OR9Q1, PADI1, PAICS, PCDH11X, PCDH18, PCDHA11, PCDHB12, PCDHGA10, PCDHGA9, PDE4DIP,
PDS5B, PDXP, PDZD2, PELP1, PGK2, PHC1P1, PHKA1, PIGN, PKD2L1, PKHD1L1, PLCG2, PLEC, PLEKHA2, PLPP2, PLPP4, PNRC2, POLN, POLR2H, POM121C, POTEC, POTED, PPP1R26, PPP1R3D, PRDM1, PREX1,
PRKDC, PROX1, PRR14, PRR5-ARHGAP8, PTPN5, PTPRH, PTPRT, PUM3, PVR, RAD51AP2, RAPGEFL1, RARG, RBKS, RCC1, RCSD1, RETREG2, RHBDF2, RIMKLB, RNF213, RPGRIP1, RPS3, RPS4Y1, RRM1, RSPH10B, RSPH10B2,
RXRG, RYR1, SCN10A, SCN4A, SCRIB, SEC16B, SEC23IP, SECISBP2, SENP6, SERPINB11, SGCB, SGK1, SHQ1, SIK3, SLC22A23, SLC26A10P, SLC36A2, SLC39A11, SLC4A1, SLC5A8, SLC7A3, SMC4, SORL1, SP100, SPAG11A,
SPAG17, SPATS2, SRP14, ST6GAL2, STAT4, STK11, STON2, STX2, SUPV3L1, SWT1, SYCE1, SYNE1, SYNGR3, SYT10, TAF15, TCERG1L, TCF25, TDRD6, TEK, TENM4, TEX14, THADA, TLCD5, TM6SF2, TMEM108,
TMEM131, TMEM38B, TMPRSS11D, TMPRSS4, TNIK, TNR, TNS3, TOPBP1, TRPV6, TSGA10IP, TSTD2, TTC24, TTC3, TTN, UGT2A3, USP39, USP44, USP9Y, UTY, VAV2, VPS13A, VPS41, WDFY3, WDR62, WNK4,
XIRP2, XRCC5, ZBTB4, ZC3H13, ZFHX3, ZNF324B, ZNF616, ZNF638, ZNF792, ZNF839, ZNF844, ZNF875, ZNRF4
